Organism: Caenorhabditis elegans
Source: Gene Ontology annotations
Aspect: biological process
Evidence codes: IBA biological aspect of ancestor

Genes annotated directly (1):
- crn-3 (Exosome complex component 10 homolog): involved in, IBA

GO term: nuclear polyadenylation-dependent snoRNA catabolic process
The chemical reactions and pathways occurring in the nucleus and resulting in the breakdown of a small nucleolar RNA (snoRNA) molecule, initiated by the enzymatic addition of a sequence of adenylyl residues (polyadenylation) at the 3' end the target snoRNA.
Identifier: GO:0071036
Parent terms: is a sno(s)RNA catabolic process; is a nuclear RNA surveillance
